Organism: Homo sapiens
Source: Harmonizome dataset NURSA Protein Complexes
Set type: protein complex
Association: protein-protein complex associations by identification of protein in complex recovered using IP-MS
Measurement: protein complex by immuno-precipitation followed by mass spectrometry

Genes (242):
LMNB2 MYH11 PRKDC EEF1D MKI67 RPL4 PARP1 TOP2B SQSTM1 CABIN1 RPL3 RUVBL2 ARCN1 EEF1A2 KPNA2 DARS1 PGK1 RPLP0 HRNR PRDX6 SNRNP200 EPRS1 HSPB1 RELCH POLD1
EEF1A1 ACTB ELOB PLOD3 IPO5 RARS1 ACACA LMNA RPS8 CAND1 LYZ CLTCL1 RPS24 ENO3 STIP1 NUDC RPS27A HSPA6 RPL28 RPL30 CCT3 MYO1F GPI RPLP2 CCAR2
RUVBL1 ADD1 HSPA1L EFTUD2 TAF6 DSG1 MAP2K2 EIF3K JUP DCD NHP2 IPO4 DNAJA1 BAG6 FTH1 SUGT1 PSMB3 HIP1R MAD1L1 PKM RRN3 RPL11 RPL7A UBA1 MYH9
DDX3X GAPDH MVP CCT5 YBX1 PSMC2 RFC4 HSPA1B NDRG1 HSP90AA1 CLASP2 ARL1 ELAVL1 TUBB4B CBX3 CAD API5 TOP2A PCBP1 LRRC40 H2BC10 TRIP13 YKT6 EIF3L PCMT1
EIF3H MATR3 TUBA3E EIF2S3 PDXDC1 ADNP HSPA4 PSMA6 KARS1 RPS4Y1 CCT4 KIF11 VIM ATP6AP2 PLIN3 RPS4X RPS14 U2AF1 RFC3 ENO1 ARFGAP2 EPM2A MBD4 IPO7 TUBB3
CNOT7 CCT2 TUBA1B HEATR5A HSPA5 CSTA NES CENPM EIF4A3 TPR PUF60 CLTC MTMR12 ALDOA CCT7 RPS15A LIPF EIF4A2 SET GATAD2A SNRPE SMARCC2 CCT8 DDX5 TXN
NCOA5 S100A7 RPL27 RPL10A PYCR1 UBE2S ACTC1 CPS1 ABCF1 DDB1 PCBP2 CRBN SRP14 GPBP1L1 SHMT2 HNRNPU COPZ1 SEC16A ILF2 AP1S1 HSPA8 NAA50 TXNRD1 SHMT1 RPS13
AIMP2 XRCC6 S100A9 TUBB ANXA2 TKT HNRNPM DIDO1 FASN PSMB1 CHD4 PSMD11 RPL8 XPO1 FEN1 TOP1 RAB1B DUSP9 PSMB2 RBM25 PSMC5 H2AC8 TCP1 DIAPH1 GTF2I
CDC5L DDX39A DSP PATL1 NACA ALYREF TRIM28 ANXA1 RPS16 HNRNPK HSPA9 HSPD1 TARDBP SLC39A6 TPM3 ELOC ACTBL2 PCMTD1 IARS1 LARS1 GTF2IRD2B AP3S1 MAGED2 ACLY NUMA1
IQGAP1 HLTF DDX17 PCNA PRDX1 RRM2 ECHDC1 PSME3 RPL7 RPS3 HNRNPD CCT6A DCTN1 RPS3A SF3B3 ARHGAP40 MEI1

Set: BL2434 (UBA3)
